Organism: Homo sapiens
Source: Harmonizome dataset Guide to Pharmacology Protein Ligands of Receptors
Set type: ligand (protein)
Association: receptor-ligand (protein) associations by expert curation
Measurement: association by literature curation

Genes (2):
- AXL (AXL receptor tyrosine kinase)
- TYRO3 (TYRO3 protein tyrosine kinase)

Gene list: PROS1
protein S (alpha). This gene encodes a vitamin K-dependent plasma protein that functions as a cofactor for the anticoagulant protease, activated protein C (APC) to inhibit blood coagulation. It is found in plasma in both a free, functionally active form and also in an inactive form complexed with C4b-binding protein. Mutations in this gene result in autosomal dominant hereditary thrombophilia. An inactive pseudogene of this locus is located at an adjacent region on chromosome 3. [provided by RefSeq, Feb 2009] (NCBI Entrez Gene Database, 5627)
Link: http://www.guidetopharmacology.org/GRAC/LigandDisplayForward?ligandId=5627
